negative regulation of hydrolase activity
Homo sapiens, Gene Ontology annotations

Any process that stops or reduces the rate of hydrolase activity, the catalysis of the hydrolysis of various bonds.

Identifier: GO:0051346
Synonyms: down regulation of hydrolase activity; down-regulation of hydrolase activity; downregulation of hydrolase activity; hydrolase inhibitor
Parent terms: is a negative regulation of catalytic activity; is a regulation of hydrolase activity
Child terms with annotated genes: negative regulation of peptidase activity (12); negative regulation of phosphatase activity (6); negative regulation of GTPase activity (15); negative regulation of cyclic-nucleotide phosphodiesterase activity (1); negative regulation of lipase activity (1)
Aspect: biological process
Evidence codes: IDA direct assay

Genes annotated directly (1):
- ATP5IF1 (ATP synthase inhibitory factor subunit 1): involved in, IDA PMID:15528193

Further genes annotated to more specific terms (35):
ARFGEF1, ARL2, ARPP19, CHP1, CR1, CRB2, DAB2IP, ECM1, EPM2A, EPPIN, FETUB, FICD, GNAT1, GPSM1, KLRK1, LRCH1, LRRK2, MAST3, MMP2, MT-RNR1, PLIN5, PLXNB3, RASA4, RCC2, RRP1B,
SERPINB1, SERPINB13, SERPINB8, SH3BP4, SPOCK3, TIMP1, TIMP2, TMED2, URI1, USP17L2
